microRNA set: TAP1 binding (GO:0046978)
Species: Mus musculus
Database: miEAA, GO Annotations indirect mature

microRNAs (19):
- mmu-miR-3058-5p
- mmu-miR-804
- mmu-miR-712-5p
- mmu-miR-3474
- mmu-miR-709
- mmu-miR-3082-5p
- mmu-miR-324-3p
- mmu-miR-876-5p
- mmu-miR-181b-5p
- mmu-miR-665-3p
- mmu-miR-298-5p
- mmu-miR-759
- mmu-miR-3089-5p
- mmu-miR-3473c
- mmu-miR-181d-5p
- mmu-miR-1195
- mmu-miR-181c-5p
- mmu-miR-181a-5p
- mmu-miR-126a-5p
